Organism: Xenopus laevis
Source: Alliance of Genome Resources disease annotations
Evidence codes: IEA electronic annotation

Associated genes (2):
- sox9.L (SRY-box 9 L homeolog): implicated via orthology, IEA based on SOX9 (Hsa)
- sox9.S (SRY-box 9 S homeolog): implicated via orthology, IEA based on SOX9 (Hsa)

Disease: 46,XX sex reversal 2
A 46,XX sex reversal that has material basis in heterozygous duplication or triplication of a 68-kb regulatory region -584 to -516 kb upstream of the SOX9 gene on chromosome 17q24.
Identifier: DOID:0111763
Synonyms: chromosome 17q24 duplication syndrome; SRXX2
Parent terms: is a autosomal dominant disease; is a 46,XX sex reversal; is a 46 XX gonadal dysgenesis
